# Factor 2 deficiency

Organism: Homo sapiens
Source: Enrichr library Rare Diseases GeneRIF ARCHS4 Predictions
Set type: genes associated with a disease
Resource: https://www.ncbi.nlm.nih.gov/gene/about-generif

Genes (200):
UGT1A4, FOSL2, IL13RA1, ORM2, RXRA, MOGS, IGF2R, SLC22A7, UGT2B4, F13B, DNM2, NAGLU, C9, PI4K2B, LRP10, C1RL, STAT6, ASGR2, C6, ZDHHC5, OTC, PXDC1, ABCG8, BAAT, SEPTIN9,
SERPINA1, LAMP1, TNIP1, ITIH3, SLC38A10, TMEM63B, UROC1, DPYS, F2, RP4-608O15.3, ADH1A, ATRN, TMEM127, APOA5, ORM1, SEC61A1, GLYCTK, ALB, APOH, SPSB1, P4HB, TGOLN2, F11, UGT2B10, AMBP,
SUPT6H, APOC1, F7, CPB2, PCK2, ACSL1, ADH1B, TAOK2, C4BPA, SLCO1B1, TRIM25, ITIH2, ABCB4, PICALM, ANGPTL3, SNX9, OGFR, HP, AGT, GNS, TF, C8B, PROC, SBNO2, FURIN,
RAB35, HPN, SLC12A4, HGFAC, GYS2, ARAP1, CFHR5, C1S, HPX, UPF1, MST1, MAPKAPK2, A2M, SERPINC1, SLC39A7, ORMDL3, SAA4, MGAT4B, SLC2A2, HAO1, CYP2C9, CYP2C8, H6PD, ISY1-RAB43, ITIH4,
CEBPB, APOC4-APOC2, CFHR2, MGAT1, C4A, C5, RAB5C, SNTB1, SERPIND1, FGA, CERS2, SERPINA4, FGG, SLC38A3, CTDSP1, PON1, HDLBP, ARG1, AOX1, SERPINA7, NUCB1, HSD17B6, CYP2E1, ADH6, SDF4,
MAT1A, UGT2B7, CES1, FAM120A, GAA, WDR81, GJB1, F9, CFI, MYH9, SERPINA11, TBC1D2B, ACSL4, APH1A, TMBIM1, CYP4A11, TLN1, EPHX1, C2, SLC39A14, FGB, MST1P2, LASP1, PAH, FGL1,
MTND4P20, SELENOP, AGXT, SLC25A47, KNG1, PRODH2, HGD, ERGIC1, C3, AFM, ACSM5, AKR1C4, TGFBR2, SERPINF2, RP5-966M1.6, MYO9B, FTCD, SLC22A1, VTN, ANO6, SURF4, APOC2, HPD, POR, TDO2,
PACSIN2, C4B, ALDH4A1, RRBP1, CYP2D6, RAPGEF1, BCL3, BHMT2, ELF4, ITIH1, GRINA, ARHGEF11, PLG, NOP9, F5, MBL2, HPR, APCS, KHNYN, ANG, CFB, C8A, SEC16B, C3P1, INHBC
